# transcription factor TFIIH holo complex

Organism: Gallus gallus
Source: Gene Ontology annotations
Aspect: cellular component
Evidence codes: IBA biological aspect of ancestor; IEA electronic annotation; ISS sequence or structural similarity

A complex that is capable of kinase activity directed towards the C-terminal Domain (CTD) of the largest subunit of RNA polymerase II and is essential for initiation at RNA polymerase II promoters in vitro. It is composed of the core TFIIH complex and the TFIIK complex.

Genes annotated directly (9):
- A0A8V0X772: part of, IBA
- CCNH (cyclin H): part of, IEA
- CDK7 (cyclin dependent kinase 7): part of, IEA
- ERCC3 (ERCC excision repair 3, TFIIH core complex helicase subunit): part of, IBA; IEA; ISS
- GTF2H1 (general transcription factor IIH subunit 1): part of, IBA; IEA
- GTF2H2 (general transcription factor IIH subunit 2): part of, IEA
- GTF2H3 (general transcription factor IIH subunit 3): part of, IBA; IEA
- GTF2H5 (general transcription factor IIH subunit 5): part of, IBA
- MNAT1 (MNAT1, CDK activating kinase assembly factor): part of, IEA; IBA

Identifier: GO:0005675
Synonyms: cyclin-dependent protein kinase activating kinase holoenzyme complex; holo TFIIH complex
Parent terms: is a nuclear cyclin-dependent protein kinase holoenzyme complex; is a carboxy-terminal domain protein kinase complex; is a RNA polymerase II transcription regulator complex; part of RNA polymerase II, holoenzyme
Child terms with annotated genes: core TFIIH complex portion of holo TFIIH complex (2); transcription factor TFIIK complex (3)
